type II oncostatin-M receptor complex
Macaca mulatta, Gene Ontology annotations

A heterodimeric receptor for the cytokine LIF (leukemia inhibitory factor). In humans the receptor complex is made up of the gene products gp130 and LIFR.

Identifier: GO:0140370
Synonyms: leukemia inhibitory factor receptor complex
Parent terms: is a plasma membrane signaling receptor complex
Aspect: cellular component
Evidence codes: IEA electronic annotation

Genes annotated directly (2):
- IL6ST (interleukin 6 cytokine family signal transducer): part of, IEA
- LIFR (LIF receptor subunit alpha): part of, IEA
